# response to vanadate(3-)

Organism: Rattus norvegicus
Source: Gene Ontology annotations
Aspect: biological process
Evidence codes: IEP expression pattern

Any process that results in a change in state or activity of a cell or an organism (in terms of movement, secretion, enzyme production, gene expression, etc.) as a result of a vanadate(3-) stimulus.

Genes annotated directly (2):
- Il1a (interleukin 1 alpha): involved in, IEP PMID:17696279
- Insr (insulin receptor): involved in, IEP PMID:2180315

Identifier: GO:1902438
Parent terms: is a response to oxygen-containing compound
